Organism: Homo sapiens
Source: miEAA, GO Annotations indirect mature

microRNAs (2):
hsa-miR-26b-5p, hsa-miR-335-5p

microRNA set: cocaine metabolic process (GO:0050783)
